Set: UBR4
Species: Homo sapiens
Database: Harmonizome dataset Pathway Commons Protein-Protein Interactions
Description: ubiquitin protein ligase E3 component n-recognin 4. The protein encoded by this gene is an E3 ubiquitin-protein ligase that interacts with the retinoblastoma-associated protein in the nucleus and with calcium-bound calmodulin in the cytoplasm. The encoded protein appears to be a cytoskeletal component in the cytoplasm and part of the chromatin scaffold in the nucleus. In addition, this protein is a target of the human papillomavirus type 16 E7 oncoprotein. [provided by RefSeq, Aug 2010] (NCBI Entrez Gene Database, 23352)
Link: http://www.ncbi.nlm.nih.gov/gene/23352
Set type: interacting protein
Association: protein-protein associations from low-throughput or high-throughput protein-protein interaction data
Measurement: association by data aggregation

Genes (800):
IQGAP1, GMPS, HNRNPL, RPN1, RPS3A, TIAL1, HMGB1, YWHAZ, KRT33A, CBX3, MRPS35, RPS26, POLR2H, DIAPH1, RB1, SDHA, RPL7A, SARS1, HMGA1, PPIL1, ELOB, EPS15, AP2B1, NAT10, FARSB,
TUFM, TYMS, FBL, SDCBP, IMMT, FNTA, ITGB1, EIF3H, ANKRD17, RNF31, TICAM2, CCT6A, MYL12B, LARP1, CSNK1A1L, LGALS3BP, RBM4, RPL38, TUBGCP3, RPSA, RPL22, EIF4G1, KRT18, EFTUD2, QARS,
RPS9, TNRC6B, HSP90AB1, CTSB, RPL23A, ATP5F1A, ADAMTSL4, CLIC1, GANAB, CAPZB, RPL24, HNRNPA0, SUCLA2, NTPCR, RPL30, VCP, LRRK1, CLTC, WWP1, PIK3R2, DNM3, VBP1, SND1, ABCE1, KLHL12,
HNRNPF, RPL35, FECH, MACROH2A1, YBX1, NASP, ARF5, H2BC21, MRPL12, CAPZA1, KLHDC2, DNM2, AARS1, DDOST, USP15, LSM3, AGFG1, RPS5, EIF3E, PRPF40A, PSMC6, ALYREF, DHX16, USP11, DDX21,
ARHGEF12, RPS11, EEF1A2, SNU13, CSNK1A1, GLRX3, MRPS28, FASN, UBASH3B, TFRC, MYH10, PKM, MRPS22, RTCB, HNRNPU, AP2M1, RBMX, RCN1, SAR1B, CSE1L, CAPRIN1, MAMDC2, VPS35, PNP, CCT8,
EIF3I, SKAP2, TRPS1, SEC24C, CUL3, TRAF3, PPP1CA, SLC25A4, PFKP, EIF3A, UTP18, CSNK2A1, FUBP1, UBE2O, H2AJ, ARAP1, EIF4G2, SNRNP200, SMAD6, ARCN1, RUVBL2, MCM2, PICALM, PHF5A, AIMP2,
TMPO, USP9X, TOMM34, EIF3G, LYPLA2, MBNL1, HBG1, ELOC, BRWD3, ARRB2, RPS13, EIF4E, PDIA6, GTF2I, EIF2S1, GP1BB, PRPF3, SRSF6, BOLA2, LIMD1, WDR82, TRAF1, TIA1, DDX6, EIF4EBP3,
EEF2, TRIM11, DAZAP1, TRIM28, ANP32A, NFU1, PSMA1, GAB2, SRSF9, KRT1, CPSF7, RECQL, RPL18, ESYT1, COPA, CHMP2A, SNX3, H1-3, GNAI3, DIMT1, CORO1C, PES1, HNRNPD, MARS1, IGHG1,
ERH, ACTR3, RPS7, PDCD10, ATXN2L, RPL18A, NFKB2, PRDX3, KIDINS220, CLPX, LONP1, HADHB, HSPA8, RPS27, SNRPD3, DYNLL1, PRDX2, SEPTIN11, HNRNPH1, SF1, LARS1, IARS1, HNRNPR, CCT5, MCM6,
SNAP29, RAP2B, SCRIB, HSPA6, RPL19, PPIH, BUB3, CSNK2A2, RPL31, BTK, DNAJC7, SERBP1, UBC, NAP1L1, FAF2, BIRC2, XPO1, PSIP1, PGAM5, TMED9, AFDN, ILF2, MCM5, PIK3R1, EPS15L1,
ACTC1, FBXW11, YWHAB, FLOT1, PCBP2, DARS1, SRP14, FERMT3, TMED7, SMURF2, RPL23, UBE2M, KLHL13, SEPTIN7, NAA15, RBCK1, VHL, RAC1, HBG2, EIF3F, STOM, RPS3, OSBPL3, PSMA5, PHB2,
PPP2CA, CCT3, PABPC1, HBE1, ENO1, SYK, SLIRP, HUWE1, ALDH18A1, RPS19, ILF3, ALDOA, UBE4B, YWHAE, KHSRP, YWHAG, RPL26, RPS8, AGO3, SNRPF, PUM1, PHGDH, TCEAL1, TUBA1A, PSMA6,
RPS25, TP53, CMAS, NDUFS1, PAICS, RPS16, POLDIP2, GCN1, PPP2R1A, HIP1, XPO5, RLIM, DHX15, MDH2, KBTBD7, RPL11, FLNA, BABAM2, TAGLN2, IGF2BP2, EGFR, MRPL43, G3BP1, CUL1, RAC2,
RPL5, RAVER1, FAM151B, CHD4, VCAM1, PTBP1, KRT19, PSMB1, PRMT1, PSMD13, SNRPA1, KRT6A, PDHA1, LDHB, TOPORS, GNB1, NUP214, WDR26, TNPO1, DYNC1H1, EIF4A3, SRP9, ABRAXAS2, SET, AMFR,
BCLAF1, NAPA, RPS27L, CBL, RTRAF, HIP1R, RAD23A, HSPD1, DDX42, KRT8, STON2, TOP1, SKP1, XRCC6, NUP210, LGALS1, TARDBP, NFAT5, WDR11, SKIC8, EIF3K, TUBB6, PSMA3, DCAF7, C1QBP,
NUP188, OSBPL6, RPL6, FLNB, ATAD3A, EPN1, SEM1, THOC2, RBX1, DECR1, TSR1, RAB5C, ZNRD2, OBSL1, SDHB, PSMD12, TUBB, HSPE1, S100A8, IPO5, NUDT21, ERLIN1, BLVRB, GOLGA7, DDX39B,
EIF3L, KRT10, NRF1, NQO2, MOB4, PRPF19, RPS4X, TCP1, RPL14, FYB1, FUBP3, PSTPIP2, IKBKG, RPS12, EIF3CL, SEC61B, ARPC3, HNRNPK, CAD, YBX3, NUP155, YARS1, STAT5B, SUMO1, BTBD2,
PABPC4, SYNCRIP, UBA52, PCMT1, H1-2, ITCH, ACTN4, MSI2, PHB1, EBNA1BP2, TPR, BYSL, KIF2C, RPL12, DDX17, PLEC, MTHFD1, MCM7, NUDC, PYCR2, CLTA, MAPRE1, RPLP2, RPL10A, WWP2,
DDX3X, UBB, ACTR2, RALY, AURKB, EIF3C, RPS14, DDX5, MAP4, MCM3, DNMT1, ASNS, TRAP1, USP34, RPL8, EIF4A1, AKR7A2, NSUN2, UPF1, DDX1, VIM, NONO, TANK, CNOT1, MTOR,
CRKL, PPA1, UBE2NL, TCERG1, CCAR1, RPL36, PTPN23, PJA2, EPPK1, MAPK1, ANXA1, PGGT1B, RPS24, ANXA2, SMCHD1, SNRPD2, EPRS1, ALMS1, NDUFA2, PRRC2C, PPID, SCAP, FSCN1, HNRNPM, DRG1,
SKIC3, AHCY, UBL5, PDCD6, ZYX, PSME3, ZEB1, RAB10, ACO2, FLNC, VDAC2, DOHH, RPL13A, YES1, LCP2, PPP2CB, HSP90AA1, MYL6, H1-10, INPPL1, PPP1CC, CNBP, UBXN1, UBA1, PSMD3,
DDB1, RPL17, LMNB1, HK2, LRRC59, CSNK2B, MRPL19, H2BC13, CCT7, SPTBN1, NPM1, DHX30, KRT16, RPL3, SART3, CACYBP, H2BC11, PYCR1, STMN1, ELAVL1, NOP56, ANP32B, EWSR1, ITSN2, TMED1,
ATP5F1B, ECPAS, VTA1, RPS23, ZRANB2, FLAD1, AP2S1, RPL32, RPL15, CUL4B, RANBP1, MRPS23, PCBP1, PSMC5, HNRNPC, ARNT, GTPBP4, AGO1, RPS2, PDIA4, RAP1B, EIF3D, PSMD2, MSH2, KRT9,
ARF1, MTREX, PAFAH1B3, UBE2A, CHMP4B, CUL2, KRT36, YTHDF2, POLE, RPL28, DAP3, PCM1, HSPA5, RPS21, PRMT5, TRAF2, CCT4, KDM1A, CD2AP, GAPDH, CTTN, TALDO1, THRAP3, PI4KA, H1-4,
RBM14, HSD17B10, MCL1, YBEY, QKI, SRSF1, H2BC15, RARS1, NUP205, AP2A1, PSMB2, RPL21, DDA1, USP7, PARP4, PSMD11, CDK1, STIP1, ATP5F1C, UBE3A, UBAP2L, LRPPRC, BRWD1, TTC9C, GTF2B,
CUL4A, SOX2, CIRBP, ASAP1, HNRNPA2B1, STAT2, ANAPC1, IDH3A, RSL1D1, HADHA, CCT2, CHCHD3, UBE2B, PARP1, SNRPD1, PSMD9, KLHDC3, UBE2N, EEF1D, RNF126, CAPNS1, PPIA, TYSND1, SRI, MCRS1,
TLN1, TAB1, HSPB1, H1-5, RPS6, RPL29, SNRNP70, MYL4, KPNA2, TRAF6, NUP93, OTUB1, WDR1, PSMB6, FOXC1, PFKL, RPS18, FUS, SLC2A1, HBA2, VAPA, SMARCA5, SEC31A, RPL4, UBR5,
PELO, ANAPC2, MACF1, KLHL22, ACP1, UBR2, ATP5ME, TMED10, CEP250, POLE3, SHC1, PRPF8, UBR1, CYCS, EMD, HNRNPAB, BIRC3, HP1BP3, STRAP, XRCC5, IGF2BP1, EEF1E1, MYL12A, TARS1, NCKIPSD,
IST1, MSN, PTPN11, HSPA1B, SUPT4H1, DHX57, NQO1, VCL, PIN1, U2AF2, HSPG2, HNRNPA1, GOLGA1, UCK2, TFG, NDUFS3, TBC1D15, HSPA9, KCMF1, UBXN7, RPS10, RPS15A, RAN, TUBB4B, LMNA,
PDCD6IP, RFC4, MYH9, RPL10, RPL27A, MATR3, ETF1, CAPN1, MRPL17, FKBP4, RAB35, GAB1, GRB2, RPL13, GTF3C3, VASP, POLR2C, EIF3B, HERC2, PPP1CB, GSTK1, DCAF1, H4C6, H3-4, PTPRA,
PUM2, RACK1, SFPQ, GSTP1, RPS20, EIF6, RRM2, EML3, CHCHD2, EIF3M, TMED2, PRKDC, SSRP1, MCM4, RPL27, VARS1, TOP2A, MEMO1, ACAT1, TSLIG3A, SRM, RPLP0, WDR5, TRAPPC3, ARPC4,
HNRNPA3, VDAC1, FAF1, ITGA4, CDKN1A, SRGN, WDR36, DBN1, EEF1B2, RUVBL1, RBM3, PRDX1, RCC1, SMARCA4, CEP57, RPS28, RPL7, MYO18A, HNRNPDL, ATP5PO, KPNB1, SIRT7, GPC4, HNRNPH3, SLC25A5
